leukotriene-C4 synthase activity (GO:0004464)
Homo sapiens, miEAA, GO Annotations indirect mature

microRNAs (65):
hsa-miR-106a-5p, hsa-miR-122-5p, hsa-miR-1224-3p, hsa-miR-1245a, hsa-miR-1260a, hsa-miR-1260b, hsa-miR-1267, hsa-miR-1304-3p, hsa-miR-143-5p, hsa-miR-155-5p, hsa-miR-16-5p, hsa-miR-24-3p, hsa-miR-26b-5p, hsa-miR-30a-5p, hsa-miR-3135a, hsa-miR-3135b, hsa-miR-3149, hsa-miR-320e, hsa-miR-329-5p, hsa-miR-335-5p, hsa-miR-338-3p, hsa-miR-340-3p, hsa-miR-3622b-5p, hsa-miR-3664-5p, hsa-miR-367-5p,
hsa-miR-378g, hsa-miR-4284, hsa-miR-4292, hsa-miR-4423-5p, hsa-miR-4437, hsa-miR-4464, hsa-miR-4639-3p, hsa-miR-4674, hsa-miR-4735-5p, hsa-miR-4748, hsa-miR-4774-3p, hsa-miR-4775, hsa-miR-4794, hsa-miR-504-3p, hsa-miR-507, hsa-miR-532-3p, hsa-miR-557, hsa-miR-5693, hsa-miR-5698, hsa-miR-590-3p, hsa-miR-619-3p, hsa-miR-634, hsa-miR-6499-3p, hsa-miR-6501-5p, hsa-miR-6513-3p,
hsa-miR-664a-5p, hsa-miR-6749-3p, hsa-miR-6778-3p, hsa-miR-6791-5p, hsa-miR-6794-3p, hsa-miR-6819-3p, hsa-miR-6877-3p, hsa-miR-6890-3p, hsa-miR-744-3p, hsa-miR-7851-3p, hsa-miR-8057, hsa-miR-8064, hsa-miR-8079, hsa-miR-8485, hsa-miR-939-3p
